Organism: Saccharomyces cerevisiae S288C
Source: Gene Ontology annotations
Aspect: cellular component
Evidence codes: IBA biological aspect of ancestor

Genes annotated directly (2):
- RVS167 (amphiphysin): is active in, IBA
- RVS161 (amphiphysin-like protein RVS161): is active in, IBA

GO term: medial cortex
A medial cortical band overlaying the nucleus which acts as a landmark for contractile ring positioning and plays a role in cell cycle regulation.
Identifier: GO:0031097
Synonyms: medial ring
Parent terms: is a cell cortex region; part of cell division site
